Relations of Homo sapiens HIGD2A in curated interaction databases, through Pathway Commons

HIGD2A interacts with AIFM1 (IntAct/BioGRID) [PMID 29568061, 34079125]; APOO (BioGRID) [PMID 32877691]; APP (BioGRID) [PMID 21832049]; CLEC16A (BioGRID) [PMID 36538041]; FAM8A1 (BioGRID) [PMID 33961781]; FOXA1 (BioGRID) [PMID 30572598]; GRIN2A (BioGRID) [PMID 33961781]; ITGAD (BioGRID) [PMID 33961781]; KLK1 (BioGRID) [PMID 33961781]; PCDHB11 (IntAct/BioGRID) [PMID 28514442, 33961781]; PEX19 (IntAct/BioGRID) [PMID 26186194, 28514442, 33961781]; RCCD1 (BioGRID) [PMID 33961781]; RIPK4 (IntAct/BioGRID) [PMID 26972000]; SFXN1 (IntAct/BioGRID) [PMID 29568061]; SLC25A12 (BioGRID) [PMID 32877691]; SLC25A51 (BioGRID) [PMID 32877691]; ZRANB1 (BioGRID) [PMID 35944360].